microRNA: gga-let-7a-5p
Species: Gallus gallus
Database: miRDB v6.0
Method: targets predicted by MirTarget, scored from 50 to 100; a score above 80 is most likely real

Predicted targets, score 80 to 90 (103):
ABCC5, ABHD17C, ACER2, ACSL6, ADAM22, ADRB2, AGAP1, ARNT2, BEGAIN, BTG2, CA5A, CADM2, CCR6, CDIN1, CELF4, CEP70, CHAC1, CNTRL, COL24A1, COL4A6, DCUN1D3, DISC1, DMD, EDN1, EPHA4,
ERCC6, FGF6, FIGNL2, FNIP2, FRMD4B, GALNT1, GAS7, GATM, GPCPD1, HDLBP, HOXB1, IGF2BP2, KDM3A, KLF9, KLHL9, LBH, LBR, LGR4, LMLN, MAP3K1, MAP4K3, MAP4K4, METTL4, MGAT4A, MPZL3,
MYCN, NECTIN3, NEXMIF, NGF, NOL4L, NRAS, ONECUT3, OSBPL3, PAPPA, PCGF3, PCTP, PDPR, PDS5B, PDZD11, PIGA, PLAGL2, PLCXD1, POGLUT1, PRKAR2A, PRPF38B, RAB38, RBMS1, RCN1, RNMT, SEC24C,
SEMA4G, SHISA5, SLC10A7, SLC35D3, SLC6A1, SLF2, SMARCAD1, SOWAHA, STRBP, TASOR, TBKBP1, TLCD5D, TMED5, TMEM74, TPGS2, TRAM2, TSC22D2, TTC39B, UHRF1, UHRF2, USP38, USP47, VGLL3, WDFY2, WNK4,
ZC3H3, ZFYVE26, ZNF710

Predicted targets, score 90 to 100 (72):
ABCB9, ACER3, ACVR1C, ADAMTS6, AGO4, AKAP6, ARID3C, B3GNT7, BACH1, BCAT1, BZW1, CA7, CCNJ, CDC34, COL1A2, COL3A1, COL4A1, COL4A2, CPEB1, DAGLA, DCLRE1C, DDX19, DLC1, DOT1L, E2F5,
ENTREP2, FGD6, FIGN, GLRX5, GLT1D1, GNG5, GNPTAB, GTF3C6, HAS2, IGDCC3, IGDCC4, IGF2BP3, IL13RA1, INTS6L, ITGA4, KATNBL1, KIAA0753, KPNA5, LIN28B, LRIG1, LRIG3, LSM11, MAPK4, NR6A1, ONECUT2,
PBX3, PBX4, PLCXD2, PRTG, PXDN, SALL3, SALL4, SEC14L1, SFMBT1, SLC26A9, STARD13, STK40, TGFBR1, TMEM65, TMPRSS2, TNFAIP2, UTRN, VSTM5, WNT9B, XKR6, YOD1, ZNF326

Transcript models since retired from RefSeq, score 80 or more (52):
XM_004943633 XM_015289203 XM_015301620 XM_015278277 XM_015291913 XM_015285550 XM_015287791 XM_015284306 XM_015285551 XM_015280344 XM_015278743 XM_422058 XM_015284308 XM_015286932 XM_015277955 XM_015279699 XM_015277961 XM_015286930 XM_015276224 XM_015277959 XM_015276045 XM_015287789 XM_015274715 XM_015299865 XM_015278520
XM_015278625 XM_015296458 XM_015278278 XM_015278653 XM_015275834 XM_015291495 XM_015277857 XM_015291907 XM_015277962 XM_015286931 XM_015300265 XM_015287794 XM_015284511 XM_015283627 XM_015278518 XM_015277823 XM_015286929 XM_015287792 XM_015284587 XM_015284510 XM_015287788 XM_015299708 XM_015294823 XM_015277824 XM_003640569
XM_015284307 XM_015286042
